Organism: Homo sapiens
Source: Enrichr library Rare Diseases AutoRIF Gene Lists
Set type: genes associated with a disease
Resource: https://amp.pharm.mssm.edu/geneshot/

Genes (101):
FGF2, BAX, HP, BDNF, CA4, CACNA1A, ITPR1, CASP3, RORA, GSS, COIL, CGN, PML, GAL, CDR1, NPHP1, CD4, NPC2, PNPLA6, DSP, CA1, EXOSC3, MAP2, POLE, FUS,
OAT, REN, ATM, KY, SCD, GDNF, RHO, PRKCG, CIT, NUCLEOLIN, CD68, FOS, C9orf72, MARCO, MAL, CALB1, ATXN2, ATXN3, BCR, HTT, APP, C2, RAN, CA2, GAN,
HLA-A, NES, PRNP, PRND, ERG, PRKN, C6, RAD50, RIDA, MSC, TRH, CHAT, AGTPBP1, ATXN1, SOD1, GRN, GRID2, ACD, CAV2, MYC, CA3, GPI, DCD, AIF1, SLC1A6,
ACR, ATXN7, PCP2, GAA, TNF, EIF2B1, GFAP, MPG, SNCA, TG, CDR2, TBP, NPC1, TTPA, ECD, C3, DCN, MAPT, NGF, AFG3L2, CBS, SQSTM1, EIF2B2, APOE, SPTBN2,
MBP

Gene list: Cerebellar degeneration
